Organism: Homo sapiens
Source: ChEA3 tissue library, lung
Content: genes co-expressed with the factor in samples of this tissue

Co-expressed genes (300):
GMEB1, PAXIP1, RAB6C, PAICSP1, ACTA1, CEP76, TMEM168, PNLIPP1, ZNF177, RPL26P19, KCNN1, EID2B, RP11-147I3.1, CXXC5, ACTG1P23, FAM197Y7, BDNF, SYNJ2BP, RP11-346C16.4, PUDP, PCDHB9, FAM197Y3, TREH, NKX6-2, MIEF2,
QTRT2, RASSF9, P2RY11, UBE2Q2P1, GID4, AGO4, FAM135A, CNDP1, HCFC1R1, RP11-12M9.4, CTD-2179L22.1, ZNF215, THG1L, ANKRD19P, MAP2K7, RPL30P15, ANKRD40, CNTD1, SLC25A33, AC079753.4, NACA4P, SEPTIN7P9, MAP4K5, ACTR3C, ARHGAP1,
PCDHB13, NSUN5P2, SYDE2, TSC22D2, ATP5F1AP2, IQANK1, RNF214, GRM1, CCNI2, CATSPERH, GRM6, TOMM7, HMGB1P39, TLR10, DHRS7, SLC8B1, RPL7P9, CARM1LP, RPL30P14, TADA2B, ASB18, PIPSL, GATD1, ZFAND3, UVSSA,
ZNF584, HRK, SLC46A1, NDRG3, PRAF2, RP11-290O12.1, SLC25A17, KLC4, RP11-346I3.2, MALSU1, RP11-365F18.3, RP11-617J18.1, NFS1, SYT17, KICS2, RHOXF2B, CCNI, VSNL1, GPX7, LRRC47, RPS13P2, PABPC1P11, RAB14, MTND2P12, UBE2V2,
SIM1, DISP2, ZNF567, HAUS3, RP11-443I9.1, RP11-153I24.5, HNRNPA1P63, ZGRF1, ZRANB3, TXNDC17, PSMA6P2, ATP6V1C2, TEPSIN, RHBDL2, AC016700.4, FAM227B, TRMT112P6, GCC1, ST20, TFEB, SPATA21, AC105339.1, MTDH, SMARCC1, QNG1,
RPP30, FAM78B, RPS4XP1, OR6R2P, STAG3L2, SETD6, AC007192.4, ANP32BP1, PRELID2, AL360294.1, LDB3, PDHX, C2orf92, KIAA1958, PIDD1, ZNF619, EMILIN3, UPB1, CTD-2186M15.1, ZNF808, IAPP, AC006978.6, NME6, RPS4XP22, AC008686.1,
AP4S1, MSRB2, GTF2H2B, CEP41, RP4-725G10.3, SAG, DBI, SETP3, ZNHIT1, PEX1, FEZ2, BBS12, TOMM22, UBA52, CSPP1, COL13A1, FRA10AC1, NUDT16L1, HPRT1, SKA2, MYO18A, SPOUT1, MAPDA, SNAPC4, COX5A,
RP11-548H18.2, RP11-745O10.4, GCNT4, CENPA, TRPC3, COX6B2, BNIP2, MLF2, CROCCP3, SLC30A3, TSPAN5, MTND1P23, MILR1, PDK2, TIMM44, LRATD1, AMD1P4, IGLVI-42, TMEM50B, RP11-373F14.1, IGLV3-31, RP11-160K17.1, RP4-655C5.7, RP11-483E23.10, ELOCP4,
RP11-586K12.5, RP11-564H18.1, TSPY16P, RP11-586K12.7, RP11-373F14.2, RP11-441G8.1, USP9YP24, TSPY21P, IGLVVII-41-1, IGHD2OR15-2A, IGHD2OR15-2B, PNPLA4P1, CH17-184J24.5, AC010086.5, RP11-483E23.12, RP11-536P16.11, AC005042.1, AC006499.9, AC008622.1, AC008641.1, AC011380.1, AC012363.1, AC015818.6, AC016734.1, AC018902.1,
AC022210.1, AC026449.1, AC055866.1, AC063956.1, AC063956.2, AC069499.1, AC073130.2, AC104581.1, AC105009.1, AL049872.1, AL135842.1, AL138751.1, AL158839.1, AL356135.1, AP001888.1, CH17-184J24.2, CH17-184J24.3, CH17-184J24.4, CH17-220P3.1, CH17-220P3.2, CH17-220P3.3, CR759815.1, CR847794.1, GU182354.3, GU182354.5,
GU182358.3, IGHD1-1, IGHD1-14, IGHD1-20, IGHD1-26, IGHD1-7, IGHD1OR15-1A, IGHD1OR15-1B, IGHD2-21, IGHD4-11, IGHD4-17, IGHD4-23, IGHD4-4, IGHD4OR15-4A, IGHD4OR15-4B, IGHD5-12, IGHD5-18, IGHD5-24, IGHD5-5, IGHD5OR15-5A, IGHD5OR15-5B, IGHD6-13, IGHD6-19, IGHD6-25, IGHD6-6,
IGHD7-27, IGHVIII-22-2, NMTRS-TGA3-1, RP1-66C13.2, RP11-1437A8.2, RP11-145M9.2, RP11-147B8.3, RP11-157B13.10, RP11-23E10.5, RP11-324E6.8, RP11-453N3.7, RP11-467N20.8, RP11-468N14.8, RP6-166C19.17, RP6-166C19.18, RP6-166C19.20, RP6-166C19.23, TRBD1, TRDD1, TRDD2, TRDD3, TRIM60P10Y, WI2-1043J20.1, SLC25A14, RP11-32B5.4

Transcription factor: FOXH1 (forkhead box H1)
